Gene list: TG(20:3n6/22:2(13Z,16Z)/22:5(7Z,10Z,13Z,16Z,19Z))
Species: Homo sapiens
Database: Harmonizome dataset HMDB Metabolites of Enzymes
Link: http://www.hmdb.ca/metabolites/HMDB53902
Set type: metabolite
Association: protein-metabolite associations by manual literature curation
Measurement: association by literature curation

Genes (34):
- APOA1 (apolipoprotein A1)
- APOA4 (apolipoprotein A4)
- APOA5 (apolipoprotein A5)
- APOB (apolipoprotein B)
- APOC3 (apolipoprotein C3)
- APOE (apolipoprotein E)
- CD36 (CD36 molecule (CD36 blood group))
- CEL (carboxyl ester lipase)
- CES1 (carboxylesterase 1)
- CETP (cholesteryl ester transfer protein)
- CPT1A (carnitine palmitoyltransferase 1A)
- CPT1B (carnitine palmitoyltransferase 1B)
- CPT2 (carnitine palmitoyltransferase 2)
- DGAT1 (diacylglycerol O-acyltransferase 1)
- DGAT2 (diacylglycerol O-acyltransferase 2)
- LIPA (lipase A, lysosomal acid type)
- LIPC (lipase C, hepatic type)
- LIPE (lipase E, hormone sensitive type)
- LIPF (lipase F, gastric type)
- LIPG (lipase G, endothelial type)
- LPL (lipoprotein lipase)
- MGLL (monoglyceride lipase)
- MOGAT1 (monoacylglycerol O-acyltransferase 1)
- MOGAT2 (monoacylglycerol O-acyltransferase 2)
- MOGAT3 (monoacylglycerol O-acyltransferase 3)
- MTTP (microsomal triglyceride transfer protein)
- P4HB (prolyl 4-hydroxylase subunit beta)
- PLB1 (phospholipase B1)
- PNLIP (pancreatic lipase)
- PNLIPRP1 (pancreatic lipase related protein 1)
- PNLIPRP2 (pancreatic lipase related protein 2 (gene/pseudogene))
- PNPLA3 (patatin like domain 3, 1-acylglycerol-3-phosphate O-acyltransferase)
- PNPLA4 (patatin like domain 4, phospholipase and triacylglycerol lipase)
- SLC27A1 (solute carrier family 27 member 1)
